Organism: Homo sapiens
Source: Harmonizome dataset Klijn et al., Nat. Biotechnol., 2015 Cell Line Gene Expression Profiles
Set type: cell line
Association: gene-cell line associations by differential expression of gene across cell lines
Measurement: gene expression by RNA-seq

High expression (1638):
GGA3, MIR5047, MIR3615, TMEM150C, PLEKHM1P1, DDX5, ARHGAP27P1, VEZT, FBXL8, ZNF500, ZNF19, GOSR1, MIR3064, TEX2, POLG2, LRRC75B, CEP95, HSF4, EXOC7, RABEP2, ZNF580, RHPN1, PDXDC2P, ST6GALNAC2, TRIM26,
SRRM2, PRDM4, UBFD1, H3-3B, MCM9, SETD1B, LRRC46, CYB561, SPSB3, MARVELD3, PRR5-ARHGAP8, HID1, GLYR1, TSNAXIP1, VPS9D1, ULK1, UNK, OSBPL7, CLTC, LINC00674, SRP68, EPN3, INE1, RGL2, TEAD3,
ARHGAP39, CDK3, PIGQ, ESRP2, NHERF1, BPTF, KATNIP, SYNGR2, AP1G2, ZNF821, SRRM2-AS1, CSAD, CRAMP1, NBEAL2, RHBDD3, TCF25, LOC100129917, SLC26A1, FIZ1, CREBBP, EME2, TEN1-CDK3, TMEM94, RECQL5, NAT9,
ACOX1, PDPK1, TMEM116, ZACN, CCDC47, CERS6, LLGL2, ROGDI, MRPL38, E4F1, CDK5RAP3, H2BC7, CLN3, MTSS2, DNASE1, MATCAP1, PRODH, UBE2O, PATZ1, GGT1, ATP7B, SLC16A14, H4C16, SLC35D4, DDX42,
GABBR1, TPBG, FCSK, CYTH2, CASKIN2, DNASE1L2, PILRB, UBAP2, GREB1, LSM14B, EHMT1, ABCC6, TEN1, MTHFSD, TESK1, U2AF2, TAF4, LARGE1, SP2, MEGF9, HELZ, POTEKP, HECTD4, H2BC8, FAM219A,
TUG1, TADA2B, TRPM4, ZNF263, PDCD4-AS1, ARRDC1, H3C10, MIR4315-2, CNOT3, ATP6V0D1, AP1G1, H2BC18, SGSM3, GALT, SCYL2, MXD4, ANKS3, ZNF664, ZNF664-FAM101A, UBN1, ABCA12, PHKG2, MXRA8, MIR4667, LINC01000, TRIM3,
GTF2I, KDM5C, ABCC5, TSEN54, IDE, CCDC159, C9orf152, NOL3, RANBP10, TRIM37, ZFHX3, PHEX, GTF3C1, LENG8, TFPT, GRIN1, ZNF444, CCDC24, HTR7P1, NPDC1, DNAAF3, ALDH3B2, CHAD, CCDC120, ATG4B,
UQCRBP1, EPS8L1, ZNF205, MBD6, ATP6AP1, DCAF12, URAHP, TAF15, GOLGB1, ABCC2, IP6K2, H2AC13, TANC2, PLXNA3, IFT27, ELMO3, PLXNB1, MIR4800, BRPF3, CCDC152, KLHL36, MIR1914, IFT54, ATAT1, TOM1L1,
SLC16A5, FGD3, HIP1R, NAA60, CDC42BPG, DALRD3, LOC100287808, BRD8, VCP, KCTD2, DCPH1, MUC6, ANKRD23, SMG1P3, BLTP2, SMG8, CDK16, TMEM86A, NSUN5P2, SBDSP1, SMARCD2, STRADA, MTMR4, PKD1P1, CRACR2B,
MIR647, POMT1, CARD14, ZNF652, SIDT1, RBM20, CEMP1, EOLA2, KIFC2, ZNF785, FOXH1, CDH1, SLC9D1, STK36, PTOV1, PSKH1, ATXN1L, OSBPL2, SELENOP, PRR12, FAM193B, MTCL2, AP2B1, PDK2, CD164,
ZNF524, SNORD104, DCDC2B, ELAPOR1, DRC4, MYORG, CTCF, ATN1, IQANK1, PPP3CA, FOXP4, SLC35B1, SPG7, ZNF213-AS1, TOB1, TMED2, MIR4701, LASP1, ERGIC1, DNPEP, LOC399491, RHPN1-AS1, MON1B, HTT, MIR4737,
GOLGA2P5, FTSJ3, WWC3, LINC01278, MIR4641, GSE1, LRRC37A3, SLC35A2, USP5, DGKQ, H2AC15, MFSD11, ORAI1, IBTK, PSMC5, SART3, CA5B, CLN8, SEC24C, ABAT, COQ4, BCKDHB, METTL22, CACFD1, RIPOR3,
ADHFE1, PPP1R16A, SLC2A1-DT, TET2, MBOAT7, ZNF213, TRIM39, GALNT7, DYNC1LI2, VMAC, TMC4, DIDO1, CFAP184, LOC100129361, MFAP3L, ZSWIM8-AS1, PYROXD2, XYLT2, ADCY6, IDUA, TMEM150A, MRTFB, DDR1, CMTR2, ZSWIM8,
PCNX3, PIGG, LASP1NB, BCAM, FBRS, ZNF701, AFG3L1P, CUEDC1, RPS6KB1, ACE, MMP25, PPP1R12C, EOLA1-DT, FGFR4, ZNF467, NME3, PHF8, ZMYND8, H2AJ, ARFGEF3, TNRC6C, CASTOR1, GOLGA1, MED23, ITFG2,
DHRS2, TNK2-AS1, ADIRF-AS1, GNMT, EDC4, SMG1, PPP1R26-AS1, CRY2, MED13, LRRC59, MIR4749, FBXW2, PLPP5, C9orf163, LOC100505564, NEMF, PHAF1, GCNT1, GAK, NUDT16L1, QRICH2, KAT7, TSPYL2, INTS2, SCARNA12,
AMDHD2, SPATA20, LRBA, AGAP11, RGP1, GPR179, HEATR6, HIF1AN, ZNF205-AS1, TMEM8B, LAMP1, PPP3CA-DT, SERINC4, DNAJC10, C17orf58, SCARB2, TBC1D17, ADIRF, FBXO21, COMT, COQ7, NEK8, SPAG5-AS1, PABPC1L, MARK2,
NPFF, RMND1, PEBP1, D2HGDH, MBTPS1, ELMOD3, TM9SF3, CCDC183-AS1, SGSM2, DNAAF8, TSPAN9, TNK2, PNPLA7, DGCR6, APPBP2, SEC16A, CCDC78, TMEM175, WHRN, CDKL5, LRSAM1, XBP1, MLYCD, TMEM268, SLC2A11,
NEIL1, UBR3, NUBP2, LOC100288162, UBE2Z, NFE2L1, PIGO, PRR15L, PCSK4, DOP1A, STK11IP, SMIM14, PCGF3, SPOP, PIK3R2, FBF1, DHX40, CDK12, TMBIM6, IL17RE, CACNA1H, C8orf33, MAP2K6, ZSCAN12P1, SNHG20,
ZNF174, CCNG2, LOC100132356, CLCN3, ADAM1A, ABCB6, EWSR1, RAB17, RALGAPB, GOLGA3, MSMP, TMEM63B, GSPT1, LUC7L3, MIR4761, TSPYL1, LOC100506639, NOXA1, PER2, PEX12, TGFB3, TNKS2, MROH6, ABCC10, CCDC149,
USP30, UBA1, RDH13, MRPS7, LNX1, ALG11, KIF16B, WDR73, CENPT, INE2, PRKAR1A, DCAF7, UBE3B, RAD52, LINC01089, MGC15705, STARD3, ZNF579, LOC100507419, SLAIN2, PHF12, CDK10, USP7, HDAC6, LENG1,
OGFOD2, TCTN1, DNAJC3-DT, LRRC14, TOPORS, SEC63, MORC2-AS1, SAP30L-AS1, LIMK2, SULT1A1, FAM234B, ZFTRAF1, RAD51B, MTERF2, AMZ2P1, COG4, SS18L1, FBXL4, TCEANC, COG3, RAB40C, LINC01521, LRRC24, SLC16A8, FRS2,
ZNF771, MTMR3, CTDSP1, RASGRF1, CPT1B, MBTD1, EGF, SACK1E, LINC01061, CCDC183, BSCL2, ALDH4A1, MIR4695, WBP1, KDM6A, ZNF841, CDR2L, GCN1, NAXD, FAM227A, LOC150776, FAM110A, IFT122, MIR590, PRPSAP1,
ZZEF1, PADI2, PIP4K2B, VPS13D, MFSD8, PPP1R37, PTPN11, TINCR, DTWD2, PCGF2, UNKL, RIBC1, UTP14C, NINJ1, HEBP1, ZNF384, YIPF1, SLC35E2A, CD27-AS1, RNF10, PGAP3, GNA13, ING5, PARP6, CREB3L4,
HPX, H2BC21, CASK, DGLUCY, ATP6V0C, RCC1L, LOC153684, FASN, ZNRF1, AMZ1, HOOK2, GGA1, KIAA0513, GBF1, DBP, MAGED2, TBC1D24, ZNF629, RPN2, GRB2, RHBDF1, PERM1, NORAD, TMEM63A, ZNF707,
DGCR2, KDM6B, RWDD2A, PCOTH, H2BC17, MROH1, ZNF76, LRRFIP1, SNORD84, SUPT6H, TCAP, SOS2, CCDC6, BTBD9, ERBB2, IQCE, STARD10, RANBP9, PI4KA, COG7, SLC9A3-OT1, TSPYL4, LOC441124, MALAT1, WDFY3,
EPPK1, ACAP3, TEP1, H3C4, KAT6B, DOP1B, CISH, PSMD12, CAMSAP3, PDXDC1, RNF103, ZNF23, EIF2B4, PGP, WDR59, BRCC3, IRX5, ZNF692, LHX4-AS1, DNAJC30, TMTC3, MPHOSPH6, NSUN5P1, TEF, FBXL6,
PPDPF, MGRN1, NFX1, SETD7, CWC25, PLEKHF2, GRIPAP1, CAP2, GFOD2, FKBP4, SAYSD1, CHD3, SLC12A2, SPOPL, SPNS1, SH3GLB2, CNPPD1, KCNJ13, ERVK13-1, EPB41L4A, MRFAP1, NR2C1, SOCS7, SEMA4C, FER1L4,
TRADD, TMEM62, PPP2R1A, SRCAP, WWP2, TACO1, LOC100272217, CHDH, SLC25A25, AKT1S1, TMEM132A, DHX38, TMEM254, TET3, RBM19, MAPK15, GRB7, VMP1, ZNF778, PNPO, MIR4728, C2CD2L, RAB11FIP3, FBXO9, CASKIN1,
MARF1, PPIL2, ARRDC4, TULP4, ADGRG1, USP27X-DT, DHRS13, MVK, DNAJA4, ZBTB2, RELL2, ACIN1, LNX2, CORO1B, DIP2B, IFT140, BICDL1, ZNF513, TAF1C, ZNF385A, CHKB-CPT1B, SETD6, ZBTB42, MLXIP, PNKP,
ARAF, PLA2G6, PER3, LOC100652999, RABEP1, BSDC1, HAPSTR1, GDE1, ATP9A, MAP3K3, VAMP1, DNAJC27-AS1, CFAP206, ZNF552, EVPL, MAGI3, DNAJC4, LOC100130548, AKAP17A, CPT1A, UBALD1, LINC01176, LATS1, HEATR5B, ZXDB,
SMPD2, RREB1, SPRING1, PSCA, SNF8, CGNL1, EPN1, GID8, SRSF6, MIEN1, TSEN34, PTPA, TSC2, H3-5, ZFAND3, ZNF703, TM9SF1, GPD1L, ATG2A, ZNF446, FAM241A, RNF185, BICRA, PPP1R9B, TBC1D9,
PGS1, SLC15A2, SPATA2L, FAM174B, INPP5J, MARCHF5, SHROOM2, ARHGEF16, NPTXR, KMT5C, GALNS, SLC26A11, CLUHP3, CPNE3, SMUG1, AKT1, TMEM254-AS1, EOLA2-DT, MAPK13, ADGRV1, ZXDA, TMC6, MLLT6, CAPS, EPHB3,
ANKMY1, RHOB, HNRNPUL2-BSCL2, PICK1, H2AC7, CASZ1, FAM219B, ALG1, BAMBI, GTF2IRD1, ACVR1B, GRINA, RRN3P3, FBXO31, BCL3, ZNF335, H2BC20P, TSNARE1, ZNF609, NEAT1, RALGPS1, CRIPAK, SRCIN1, ZNF7, ATF7,
KLHDC2, SYCE1L, EXOSC6, NCOA6, UCKL1-AS1, ZNF320, SLTM, POLL, CERS4, LHX4, PROM2, CDH23, RAB1B, PNISR, ANKRD50, JMJD8, MIF4GD, SLC9A7, ZKSCAN3, NGRN, NHERF2, MLST8, H2AC17, PCAT6, PIP4K2C,
PCDHB14, ABCC11, HDAC11, ARL1, AGAP5, EOLA1, ZNF623, ASTN2, DDX23, SBK1, LOC100653137, SUSD6, UVSSA, MNMIP1, ATP6AP2, BLTP3B, CRADD, TMEM87A, C16orf46, ZNF154, CD24, ZNF587, LINC01011, GLI4, GFER,
DYNLL2, CLCN7, CCDC22, SKA2, INPP4B, CILK1, MIR637, PRH1-PRR4, CALCOCO2, GOLGA2, ALDH2, SIAH2, CPLX1, APRT, USP9X, ABHD15, TTC39A, ASIC3, RBM39, ZER1, DUSP16, CHKB, ADAT1, SLC38A12, LUC7L,
ATP6V1B1, ATP6V1G2-DDX39B, TMCC3, DDX39B, STPG3-AS1, DHRS12, SEMA3F, SMIM22, TPT1-AS1, TRAF4, PDZD2, SOX13, ATL1, CARD19, EIF3C, PPP1R3D, MTG2, DQX1, SMAP1, CISD3, NPHP3, FAM193A, TMT1A, OBSL1, CIAO3,
KDM8, TMEM88, RNF40, VMA12, DBNDD1, NAA25, H4C8, DNAJA1, TBL1X, SAP30BP, SNN, ZNF512B, EEF2K, POLR3E, SACK1H, JAKMIP3, MCF2L, LOC728323, MAP4K5, MIR4750, WWP1, ST20-AS1, ATMIN, H3C2, KIF24,
TBC1D10A, SLC43A2, DIABLO, TMEM234, TM9SF2, H2BC6, STPG3, GREP1, PSMG3-AS1, TMEM127, REEP5, ATXN2L, PLA2G12A, GATA3, AP5Z1, FOXJ2, NPPA-AS1, RNF31, FZD4, ANO8, LYRM9, IDH3G, RAB27B, MTMR12, VCPKMT,
AKAP8L, LOC100652972, UBAP1, NAPRT, CD27, NXF1, CACUL1, UQCC4, LIN7B, LOC93622, PLXNB3, EEIG1, LRRC37BP1, ERN1, RAET1K, RAP1GAP, PMS2P2, TERF2IP, LOC652276, SNORA70, NPIPA1, ANKRD40, SCRN2, ZNF74, IST1,
DCUN1D2, NRAV, SLC25A18, ARHGAP10, FAAH, CCDC142, IFT70A, ADRM1, BRAP, DCAF11, PEX11A, DLG5, RTEL1, OTUB1, DNAJA3, GUK1, SLC24A1, ZNF436, CPD, LOC100507306, HUWE1, RBM6, KNOP1, IQSEC2, MAPK8IP3,
LZTS2, METAP1D, ASB16-AS1, SCAND1, VAV2, KDM4A, CFAP119, POLR1HASP, SNORA67, SERPINF2, ZNF433, ANO7, ERI2, PKD1, FLJ22184, LDB1, SOCS2, POLDIP2, PAXX, MECP2, WBP2, RSRC2, CFAP44, MROH8, SNRNP200,
SRSF2, NMRAL1, NCOA2, WFS1, MIR324, PPM1L, NUCB2, PTRH2, INO80B-WBP1, CHFR, JMJD6, RBM4B, KLHL17, TSC22D1-AS1, C8G, ZNF638-IT1, BIRC6, GRHL1, GIGYF2, FAM222A, UAP1L1, ZNF649, ZNRD2-DT, ABCA2, UFL1,
SLIT1, TRIM47, SUPT20H, TP53I13, CBX1, EXOC3L1, LDHD, CEP290, TBX1, CC2D2B, IGF1R, DLX4, METTL23, LRRC8E, FICD, ATP6V1G1, KDM5B, STARD13, RAB35, SLC35E2B, TCAF2, HILPDA, ZNF160, PNLDC1, STXBP4,
LOC100130987, SLC33A2, SH2B1, EIF2AK3, DGCR8, H2AC11, ZXDC, TSKU, SMPDL3A, PGM3, KIAA1549, GORASP2, FRK, PYCR3, FGFR1, DIP2C, SLC23A3, PBLD, EFHC1, WDR5B, ZNF319, SFI1, ZNF341, EEF2KMT, IL17RB,
LINC00938, ZBTB49, FEM1B, TMEM238, SIRT5, JPT2, SSR4, APTX, ASB16, TOGARAM1, SGK3, FAM86EP, YPEL2, APPL2, TMCC1, CHD6, ATP2A3, MRPL58, CDK17, HMG20B, THTPA, C1QTNF9B, MYO18A, AAMP, MAP4K3,
USP38, RDM1, LENG9, NRIP2, SCART1, PRDM10, ZC3H18, NOP9, NUDT2, ZNF468, ARVCF, ZNF517, FAM47E, KMT5A, CLCN6, G6PD, SULT2B1, KMT2D, CHMP1A, LOC100288152, GBA2, ZNF28, MANBA, ZNF865, PWWP2B,
LINC00265, NPPA, PHOSPHO2, KDM4A-AS1, LOC100507599, ZNF83, SAMD10, SLC35A1, MTCH1, SUOX, TUBD1, NPIPB3, SFXN5, RUNDC1, SPPL3, METTL2A, MAST2, FLYWCH2, LOC646719, H2BC11, CFAP70, PLEKHA6, SMCR8, MZF1, TM7SF2,
TXNRD2, C8orf44-SGK3, TJP3, NDST2, BANP, TRIM36, MMAB, FEM1A, CHST5, CACNB3, ST3GAL1, H1-2, TNK1, TRAF7, AGAP6, LTO1, RNF224, MAN2A2, TXNIP, AK9, ZKSCAN2, THOC6, PRP4K, GALNT6, CMTM4,
WDR13, BRF2, TRAPPC2, TRIM62, CAPN10, ZNF641, PHB1, KLB, TLK2, ANKRD13D, ARMC5, SLX4, TCAF1, ZNF24, RPP25L, FLOT2, TOB1-AS1, CCDC57, DDI2, THSD4, CHPT1, UBA6-DT, GPR107, DPP3, PIK3R3,
LOC100507520, GNPTAB, USP46-DT, LOC100128077, DNALI1, CAMK2G, CRIP2, PREX1, ARMC7, TAB2, NOL11, SHTN1, SULT1A2, HTATSF1P2, CAMKK2, ANTKMT, LOC100506114, FAXC, PHIP, SREBF1, GAN, TMEM129, LOC644794, PCYT1A, CCDC154,
RXRA, FGFR3, DGCR6L, PVRIG, TPSG1, GGCT, RUSC1, BBS1, ELL3, LRIG1, DNAL4, DNAAF1, LPAR2, ZNF628, RRAGB, ZNF768, ARF6, PKD1L2, ZNF350, GALNT12, MIR4723, MED1, TAS2R5, FBRSL1, HERC3,
RNFT1, GPR157, CELSR3, SUFU, PLA2G15, STS, ATP2C2, PPIEL, PMS2P3, CRYBG1, LEMD2, MCCC2, ADM5, SLC22A23, FOXO3, STAT6, LOC100652925, CACNA2D2, LOC389906, CMYA5, BCAP31, DLGAP4, EME1, PAN3, SERTAD3,
ITPKC, MREG, C20orf204, ZNHIT2, SLC39A6, KHNYN, LOC100289580, PPIL6, ZNF81, FBXW8, CTPS2, TMTC4, RAB37, WDR31, USP46, APAF1, PRPF31, VPS8, CAB39L, CPLANE2, FBXO36, NOTCH3, SLC9A5, HPS1, FBXW4,
SLC38A1, BAZ2A, P4HTM, DHRSX, ERCC6, LINC00482, WASHC4, SHARPIN, USP40, QPRT, SLC34A3, TPD52L1, ANAPC2, ACRBP, HSD17B10, PEX26, HAGH, DECR2, SYVN1, C1QTNF6, DEF8, DNAH17, AFDN, VPS37C, H2BC4,
TRAK2, MKS1, LZTR1, PIEZO1, SRPK3, TOP3B, YPEL3, TMEM185A, SERINC1, FBXL14, SYT7, PRRT3, CMBL, TRPS1, PLCD4, KIAA0319L, USP27X, WDR90, LOC145837, ERP29, FRAT1, LAMB2, SNORA71E, SBNO2, TMEM198B,
HARS2, ZNF304, TRPV1, BCLAF3, HGD, ZDHHC7, MMRN2, OGFR, ZMYND10, MACO1, SCAMP4, GALNT3, LOC100131132, HDHD3, ABHD18, BNIPL, CCDC125, VPS13C, METRN, C3orf62, SEPTIN9, KIAA0232, ZNF787, CUL7, SSH3,
GPT, PPFIA1, PPM1D, CEBPA, SEC24B, ZNF777, IL11RA, SETD1A, IGSF9, ZCCHC14, SNX1, GLUD2, PDCD4, SLC75A1, SRGAP3, RHBDL1, UBR2, BBOF1, RPS6KB2, H2BC5, NUMA1, MIA3, LOC100130027, ZNF175, ANKRD54,
SMG1P5, LRRC73, THUMPD1, HEMK1, FAM20A, NHSL3, EMC10, SAPCD2, SLC7A8, ACAD10, BAZ2B, APOBR, MAPK3, CANT1, LOC728024, PCCA, DNAJC27, KAT6A, DPH7, BMS1P4, SLC35F6, AMZ2, KDM2A, H2BC13, ZNF646,
TEX14, THAP11, TMEM184A, MAPKAPK5, ARHGEF19, GPR137, ETNK2, ZNF20, ARHGAP32, ACOT2, PRRC2B, LOC374443, EXOC3-AS1, SLC22A5, FBXO41, ELMO2, TYW2, TMPRSS6, DGKD, TBC1D30, AACS, TMEM191A, MIR1306, CIDEB, STUB1,
TREX1, FYCO1, DYRK1B, DDX55, ARSD, DGKZ, ABHD4, MSRB1, ZBTB4, KREMEN1, TRIM11, ACSF2, PLEKHH1, PCMT1, RALGDS, NIPAL2, SMC1A, MAN2C1, ARMCX3-AS1, UBE2L3, ABCF3, ENTPD5, SCNN1D, KLHL22, RGS12,
LYPD3, SCUBE3, NRN1L, EMC8, POTEF, IGHMBP2, CLK1, EXD3, LOC100506276, ZFX, PDGFB, PTPN6, SMG1P1, THEM6, PPP1R13B, GNG3, TYW5, ABCC3, ACTA1, CA5BP1, SLC2A8, DENND11, WDR45, PRRG2, MON2,
ZBTB26, MIR9-3HG, ATXN2, LOC100131691, SCARF1, REEP6, ZNF137P, HAGHL, ANXA9, ABHD11, CLSTN3, HSP90B1, RBM5-AS1, RNF38, LOC100130157, LCOR, HCG18, MIR4680, ZBTB7A, PHLPP2, GUSBP11, RNF43, TRPT1, ZRSR2, POLN,
UST, VIPR1, WDR6, TMEM86B, ERBB3, PNKD, DDX17, EIF4ENIF1, SLC60A2, AARS1, SLC46A3, ZC3H3, PAN3-AS1, MYO15B, CPSF1, ENTPD1, KCTD1, REEP1, KLHL25, TMEM229B, JADE3, SEC24D, NUDT4, RSKR, ARIH1,
EML5, ZNF252P, YTHDC1, H4C5, C1orf198, UPK2, LTB4R2, EDARADD, EBLN3P, SNORD18C, RAPH1, DCTN3, SRSF9, CRTC3, ARMC2, AAGAB, E2F4, TAS2R14, COPG1, UCKL1, CBLN3, COQ6, SNAP29, ZNF772, CELSR1,
SLC27A4, RFX1, BCAR1, TSSK4, WNK1, GRIP1, ST13, MRPS34, CBX2, TMEM208, NECTIN2, TMEM131

Gene set: MDA-MB-361
